# xenobiotic export from cell

Organism: Bos taurus
Source: Gene Ontology annotations
Aspect: biological process
Evidence codes: IEA electronic annotation

The directed movement of a xenobiotic from a cell, into the extracellular region. A xenobiotic is a compound foreign to the organism exposed to it. It may be synthesized by another organism (like ampicilin) or it can be a synthetic chemical.

Genes annotated directly (3):
- ABCA3 (ATP binding cassette subfamily A member 3): involved in, IEA
- ABCB11 (ATP binding cassette subfamily B member 11): involved in, IEA
- ABCC2 (ATP binding cassette subfamily C member 2): involved in, IEA

Further genes annotated to more specific terms (6):
- SLC47A1 (solute carrier family 47 member 1)
- SLC17A3 (solute carrier family 17 member 3)
- SLC67A1 (solute carrier family 67 member 1)
- RALBP1 (ralA binding protein 1)
- ABCG2 (ATP binding cassette subfamily G member 2)
- SLC47A2 (solute carrier family 47 member 2)

Identifier: GO:0046618
Parent terms: is a xenobiotic transport; is a transmembrane transport; is a export from cell
Child terms with annotated genes: xenobiotic detoxification by transmembrane export across the plasma membrane (6)
